Organism: Drosophila melanogaster
Source: FlyBase phenotype annotations (phenotypic class, or the anatomical structure affected)
Aspect: phenotypic class

Genes whose perturbation gives this phenotype (88):
- 18w (18 wheeler): 18w<Δ72> (somatic clone) PMID:16607637; 18w<Δ21> (somatic clone) PMID:16607637; 18w<Δ76> (somatic clone) PMID:16607637
- Abl (Abl tyrosine kinase): Abl<2> (embryonic stage, germline clone, maternal effect) PMID:21726548; Abl<2> (embryonic stage) PMID:21726548
- Ada2b (transcriptional Adaptor 2b): Ada2b<1> (oogenesis, oogenesis, somatic clone) PMID:33988679
- Akr1B (Aldo-keto reductase 1B): Ar1<PL00034> (oogenesis, oogenesis) PMID:38283991; Ar1<d00405> (oogenesis, oogenesis) PMID:38283991; Ar1<EY07011> (oogenesis, oogenesis) PMID:38283991
- Alk (Anaplastic lymphoma kinase): Alk<1> (embryonic stage 13) PMID:22609944
- alpha-Cat (alpha Catenin): α-Cat<1> (adult stage, somatic clone) PMID:23417122
- aPKC (atypical protein kinase C): aPKC<EGFP> (oogenesis, oogenesis) PMID:35612426
- apt (apontic): apt<41> (adult stage, somatic clone) PMID:18477455; apt<167> (adult stage, somatic clone) PMID:18477455; apt<tdf-PΔ3> (adult stage, somatic clone) PMID:18477455; 1 more
- arm (armadillo): arm<4> (somatic clone) PMID:16129787
- atos (atossa): atos<BG02278> (embryonic stage) PMID:35319107
- baz (bazooka): baz<GD21> PMID:20833361; baz<FA50> PMID:20833361
- beta-Spec (beta Spectrin): β-Spec<FY18> (cell autonomous, somatic clone) PMID:25589787
- bin (biniou): bin<R22> (embryonic stage 12) PMID:22609944; bin<R22> (embryonic stage 13) PMID:22609944; bin<R22> (embryonic stage 17) PMID:35390292
- bnl (branchless): bnl<00857> (second instar larval stage, somatic clone) PMID:22384378; bnl<00857> PMID:24651658; bnl<00857> (somatic clone, third instar larval stage) PMID:22384378
- br (broad): br<BRcore.TNT.Q1.Z1.hs> (oogenesis, oogenesis) PMID:10545465
- Burs (Bursicon): Burs<Z5569> (adult stage, female) PMID:27130192
- C1GalTA (Core 1 Galactosyltransferase A): C1GalTA<2.1> (embryonic stage 12) PMID:30910009
- cno (canoe): cno<2> (embryonic stage) PMID:17846121
- cpb (capping protein beta): cpb<M143> PMID:23733343
- CycA (Cyclin A): CycA<C8LR1> PMID:24651658
- Dlg5 (Discs large 5): Dlg5<5D48> PMID:25795662
- Dr (Drop): Dr<4-4> (embryonic stage) PMID:28716930; Dr<lacZ-Δ89> (embryonic cycle 12) PMID:9272951
- Dscam1 (Down syndrome cell adhesion molecule 1): Dscam1<1> (embryonic stage, recessive) PMID:27618756
- dysf (dysfusion): dysf<JW> (clone of cells, oogenesis) PMID:35867785
- ex (expanded): ex<e1> (oogenesis, oogenesis, somatic clone) PMID:33988679; ex<AP50> PMID:23733343
- fog (folded gastrulation): fog<RA67> (embryonic stage) PMID:28263180; fog<4> (embryonic stage, recessive) PMID:24026125
- fra (frazzled): fra<3> (dominant, embryonic stage) PMID:27618756
- Gprk2 (G protein-coupled receptor kinase 2): Gprk2<06936> (embryonic stage) PMID:24026125
- Gyc76C (Guanylyl cyclase at 76C): Gyc76C<2388> PMID:23862019; Gyc76C<KG03723ex173> PMID:23862019
- Hem (HEM-protein): Hem<J4-48> (embryonic stage) PMID:21726548; Hem<C3-20> (embryonic stage) PMID:21726548
- hh (hedgehog): hh<ts2> (somatic clone, third instar larval stage) PMID:22384378
- hkb (huckebein): hkb<A321R1> (embryonic stage) PMID:38275142; hkb<131> (embryonic stage) PMID:38275142; hkb<2> (embryonic stage) PMID:38275142; 3 more
- hog (hog): hog<1> (adult stage, recessive) PMID:23977313
- hpo (hippo): hpo<42-47> PMID:23733343
- htl (heartless): htl<DN.UAS.cMb> (embryonic stage 13) PMID:22609944; htl<AB42> (embryonic stage) PMID:22219352; htl<AB42> (embryonic stage 12) PMID:22609944
- jeb (jelly belly): jeb<-c1> (embryonic stage 13) PMID:22609944
- kibra (kibra): kibra<Δ32> PMID:23733343
- kug (kugelei): kug<N103-2> (oogenesis, oogenesis, somatic clone) PMID:30827914; kug<N103-2> (oogenesis, oogenesis) PMID:37593878; kug<N103-2> (oogenesis, oogenesis) PMID:28292425; 3 more
- l(2)gl (lethal (2) giant larvae): l(2)gl<4> (pupal stage, somatic clone - tissue specific) PMID:34493070
- LanB2 (Laminin B2): LanB2<MB04039> PMID:23862019
- Lar (Leukocyte-antigen-related-like): Lar<13.2> (cell non-autonomous, oogenesis, somatic clone) PMID:28292425; Lar<13.2> (cell autonomous, oogenesis, somatic clone) PMID:28292425
- lola (longitudinals lacking): lola<KO.T> (embryonic stage) PMID:29212035; lola<e76> (embryonic stage 14) PMID:29212035
- Mipp1 (Multiple inositol polyphosphate phosphatase 1): Mipp1<KO> (embryonic stage) PMID:26628373
- Mmp1 (Matrix metalloproteinase 1): Mmp1<Q112stop> (embryonic stage) PMID:28192468
- Mmp2 (Matrix metalloproteinase 2): Mmp2<W307stop> (embryonic stage) PMID:28192468
- Mrtf (Myocardin-related transcription factor): Mrtf<Δ7> (cell autonomous, oogenesis, somatic clone) PMID:15239956; Mrtf<Δ7> (oogenesis, oogenesis) PMID:15239956
- mrva (minerva): mrva<EP3102> (embryonic stage) PMID:30910009
- mxc (multi sex combs): mxc<1> (larval stage) PMID:37615261
- N (Notch): N<X81K1> (oogenesis, oogenesis, somatic clone) PMID:11390359; N<55e11> (oogenesis, oogenesis, somatic clone) PMID:11390359
- nej (nejire): nej<XII-13D1> PMID:21213301
- NetA (Netrin-A): NetA<BG02298> (third instar larval stage) PMID:26794680
- neur (neuralized): neur<11> (embryonic stage 10) PMID:28400441
- not (non-stop): not<1> (oogenesis, oogenesis, somatic clone) PMID:33988679
- p23 (p23): cPges<EY05607> (codominant, oogenesis) PMID:38283991
- pbl (pebble): pbl<3> (embryonic stage) PMID:19176590; pbl<5> (embryonic stage) PMID:19176590
- PDZ-GEF (PDZ domain-containing guanine nucleotide exchange factor): PDZ-GEF<k13720> (embryonic stage) PMID:17846121
- Pi3K59F (Phosphatidylinositol 3-kinase 59F): Pi3K59F<Δm22> (somatic clone) PMID:29084199
- Pkg21D (Protein kinase, cGMP-dependent at 21D): Pkg21D<f05504> PMID:23862019
- Prx2 (Peroxiredoxin 2): Prx2<f08066> PMID:21316590; Prx2<KG05372> PMID:21316590
- ptc (patched): ptc<S2> (oogenesis, oogenesis, somatic clone) PMID:10769240; ptc<D130> PMID:24651658
- Ptpmeg (Protein tyrosine phosphatase Meg): Ptpmeg<1> (recessive) PMID:25263444
- Qsox1 (Quiescin sulfhydryl oxidase 1): Qsox1<KG04615> (embryonic stage) PMID:30910009
- Ret (Ret oncogene): Ret<LM1> (embryonic stage) PMID:29361562; Ret<LM3> (embryonic stage) PMID:29361562; Ret<LM2> (embryonic stage) PMID:29361562
- Rho1 (Rho1): Rho1<1B> PMID:25739458
- rk (rickets): rk<JL78> (adult stage, female, somatic clone) PMID:27130192; rk<KB61> (adult stage, female, somatic clone) PMID:27130192; rk<11P> (adult stage, female, somatic clone) PMID:27130192
- robo1 (roundabout 1): robo1<1> (dominant, embryonic stage) PMID:27618756
- robo2 (roundabout 2): robo2<lea-2> (embryonic stage) PMID:27618756
- SCAR (SCAR): SCAR<k13811> (embryonic stage, germline clone) PMID:21726548; SCAR<Δ37> (embryonic stage) PMID:21726548; SCAR<k13811> (cell non-autonomous, oogenesis, somatic clone) PMID:28292425; 1 more
- sdt (stardust): sdt<Δ3> (embryonic stage 10) PMID:28400441; sdt<Δ3-GFP> (embryonic stage 10) PMID:28400441
- Sema5c (Semaphorin 5c): Sema5c<K175> (oogenesis, oogenesis) PMID:37593878; Sema5c<K175> (oogenesis, oogenesis) PMID:30827914
- shg (shotgun): shg<R69> (somatic clone) PMID:16129787; shg<373> (maternal effect) PMID:21316590; shg<A9-49> (maternal effect) PMID:21316590; 4 more
- sim (single-minded): sim<5> (embryonic stage) PMID:1760843; sim<2> (embryonic stage) PMID:1760843
- sima (similar): sima<KG07607> (oogenesis stage S9, somatic clone) PMID:19966858; sima<j11B7> (oogenesis stage S9, somatic clone) PMID:19966858; sima<KG07607> (oogenesis stage S10, somatic clone) PMID:19966858; 1 more
- sli (slit): sli<2> (embryonic stage, recessive) PMID:27618756
- sn (singed): sn<28> PMID:22564415
- sqh (spaghetti squash): sqh<1> PMID:20833361
- srp (serpent): srp<2> (embryonic stage 15) PMID:20431117; srp<2> (embryonic stage 16) PMID:20431117
- stl (stall): stl<4> (embryonic stage) PMID:25953091; stl<3> (embryonic stage) PMID:25953091; stl<2> (embryonic stage) PMID:25953091
- stumps (stumps): stumps<09904b> (embryonic stage) PMID:9809073
- Swip-1 (Swiprosin-1): Swip-1<Δ1> (P-stage) PMID:35524157
- tgo (tango): tgo<A1-42> PMID:21213301; tgo<C8> PMID:21213301; tgo<1> (oogenesis stage S10, somatic clone) PMID:19966858; 1 more
- ths (thisbe): ths<759> (embryonic stage 12) PMID:22609944; ths<759> (embryonic stage 13) PMID:22609944
- unc-5 (unc-5): unc-5<8> (dominant, embryonic stage) PMID:27618756
- wash (washout): wash<Δ185> (prepupal stage) PMID:27884932
- Whamy (WHAMM and JMY related): Whamy<Δ109> (pupal stage) PMID:26675239; Whamy<Δ109> (prepupal stage) PMID:26675239
- Wnt4 (Wnt oncogene analog 4): Wnt4<EMS23> PMID:26994311
- wts (warts): wts<x1> PMID:23733343
- Ykt6 (YKT6 v-SNARE): Ykt6<C> (germline clone, oogenesis) PMID:34856414

Phenotype: abnormal cell migration
Phenotype that is any abnormality in cell migration (GO:0016477). 'cell migration' is defined as: 'The controlled self-propelled movement of a cell from one site to a destination guided by molecular cues.'
Identifier: FBcv:0000716
Synonyms: cell migration defective
Parent terms: is a phenotype
